# KDM4A

Organism: Homo sapiens
Source: Harmonizome dataset Pathway Commons Protein-Protein Interactions
Set type: interacting protein
Association: protein-protein associations from low-throughput or high-throughput protein-protein interaction data
Measurement: association by data aggregation

lysine (K)-specific demethylase 4A. This gene is a member of the Jumonji domain 2 (JMJD2) family and encodes a protein containing a JmjN domain, a JmjC domain, a JD2H domain, two TUDOR domains, and two PHD-type zinc fingers. This nuclear protein functions as a trimethylation-specific demethylase, converting specific trimethylated histone residues to the dimethylated form, and as a transcriptional repressor. [provided by RefSeq, Apr 2009] (NCBI Entrez Gene Database, 9682)

Genes (94):
- AHCYL1 (adenosylhomocysteinase like 1)
- AHCYL2 (adenosylhomocysteinase like 2)
- AP3M1 (adaptor related protein complex 3 subunit mu 1)
- AR (androgen receptor)
- ARHGEF10 (Rho guanine nucleotide exchange factor 10)
- BCR (BCR activator of RhoGEF and GTPase)
- BOP1 (BOP1 ribosomal biogenesis factor)
- C11orf58 (chromosome 11 open reading frame 58)
- CACYBP (calcyclin binding protein)
- CDK1 (cyclin dependent kinase 1)
- CRTAP (cartilage associated protein)
- CSNK2A1 (casein kinase 2 alpha 1)
- CSNK2A2 (casein kinase 2 alpha 2)
- CSNK2B (casein kinase 2 beta)
- CTNND1 (catenin delta 1)
- CUL1 (cullin 1)
- CUL4B (cullin 4B)
- DDB1 (damage specific DNA binding protein 1)
- DKC1 (dyskerin pseudouridine synthase 1)
- DMWD (DM1 locus, WD repeat containing)
- DNAJA3 (DnaJ heat shock protein family (Hsp40) member A3)
- DUT (deoxyuridine triphosphatase)
- EIF3A (eukaryotic translation initiation factor 3 subunit A)
- EIF3H (eukaryotic translation initiation factor 3 subunit H)
- FBXL4 (F-box and leucine rich repeat protein 4)
- GPN1 (GPN-loop GTPase 1)
- GPN3 (GPN-loop GTPase 3)
- H3-3A (H3.3 histone A)
- H3-4 (H3.4 histone, cluster member)
- H3C15 (H3 clustered histone 15)
- H3C2 (H3 clustered histone 2)
- H4C6 (H4 clustered histone 6)
- HDAC1 (histone deacetylase 1)
- HDAC3 (histone deacetylase 3)
- HUWE1 (HECT, UBA and WWE domain containing E3 ubiquitin protein ligase 1)
- IWS1 (interacts with SUPT6H, CTD assembly factor 1)
- KDM4C (lysine demethylase 4C)
- MCM2 (minichromosome maintenance complex component 2)
- MCM3 (minichromosome maintenance complex component 3)
- MCM4 (minichromosome maintenance complex component 4)
- MCM5 (minichromosome maintenance complex component 5)
- MCM7 (minichromosome maintenance complex component 7)
- MYCBP2 (MYC binding protein 2)
- NAF1 (nuclear assembly factor 1 ribonucleoprotein)
- NCOR1 (nuclear receptor corepressor 1)
- NELFE (negative elongation factor complex member E)
- NHP2 (NHP2 ribonucleoprotein)
- NOP10 (NOP10 ribonucleoprotein)
- NRF1 (nuclear respiratory factor 1)
- P3H1 (prolyl 3-hydroxylase 1)
- PABIR2 (PABIR family member 2)
- PHLPP1 (PH domain and leucine rich repeat protein phosphatase 1)
- PHLPP2 (PH domain and leucine rich repeat protein phosphatase 2)
- POLA1 (DNA polymerase alpha 1, catalytic subunit)
- POLD1 (DNA polymerase delta 1, catalytic subunit)
- POLE (DNA polymerase epsilon, catalytic subunit)
- POLR2G (RNA polymerase II subunit G)
- POLR2I (RNA polymerase II subunit I)
- PPIB (peptidylprolyl isomerase B)
- PPP1R9A (protein phosphatase 1 regulatory subunit 9A)
- PPP1R9B (protein phosphatase 1 regulatory subunit 9B)
- PSME3 (proteasome activator subunit 3)
- RAD51AP1 (RAD51 associated protein 1)
- RB1 (RB transcriptional corepressor 1)
- RFC2 (replication factor C subunit 2)
- RFC4 (replication factor C subunit 4)
- RFC5 (replication factor C subunit 5)
- RNF168 (ring finger protein 168)
- RNF8 (ring finger protein 8)
- SET (SET nuclear proto-oncogene)
- SHQ1 (SHQ1, H/ACA ribonucleoprotein assembly factor)
- SSBP1 (single stranded DNA binding protein 1)
- STK11 (serine/threonine kinase 11)
- SUPT6H (SPT6 homolog, histone chaperone and transcription elongation factor)
- TARBP1 (tRNA guanosine 2 -O-methyltransferase TARBP1)
- TCOF1 (treacle ribosome biogenesis factor 1)
- TP53 (tumor protein p53)
- TRMT11 (tRNA methyltransferase 11)
- TRRAP (transformation/transcription domain associated protein)
- UBC (ubiquitin C)
- UBR5 (ubiquitin protein ligase E3 component n-recognin 5)
- UPF1 (UPF1 RNA helicase and ATPase)
- USP1 (ubiquitin specific peptidase 1)
- USP12 (ubiquitin specific peptidase 12)
- WAS (WASP actin nucleation promoting factor)
- WDR20 (WD repeat domain 20)
- WDR48 (WD repeat domain 48)
- WDR70 (WD repeat domain 70)
- WRN (WRN RecQ like helicase)
- WRNIP1 (WRN helicase interacting protein 1)
- YLPM1 (YLP motif containing 1)
- ZBTB2 (zinc finger and BTB domain containing 2)
- ZBTB33 (zinc finger and BTB domain containing 33)
- ZNF639 (zinc finger protein 639)

Link: http://www.ncbi.nlm.nih.gov/gene/9682
